Organism: Homo sapiens
Source: Gene Ontology annotations
Aspect: molecular function
Evidence codes: IBA biological aspect of ancestor

Genes annotated directly: enables, IBA (5):
HBE1, HBB, HBG2, HBG1, HBD

GO term: hemoglobin alpha binding
Binding to a hemoglobin alpha chain.
Identifier: GO:0031721
Parent terms: is a hemoglobin binding
